Phenotype: Recurrent cutaneous abscess formation
Species: Homo sapiens
Database: Human Phenotype Ontology gene annotations
Description: An increased susceptibility to cutaneous abscess formation, as manifested by a medical history of recurrent cutaneous abscesses.
Identifier: HP:0100838
Parent terms: is a Recurrent abscess formation; is a Recurrent bacterial skin infections; is a Cutaneous abscess

Genes with this phenotype in their diseases (12):
- BTK (Bruton tyrosine kinase): X-linked agammaglobulinemia (ORPHA:47, very frequent)
- CARMIL2 (capping protein regulator and myosin 1 linker 2): severe combined immunodeficiency due to CARMIL2 deficiency (OMIM:618131, 7/7)
- CTSC (cathepsin C): Papillon-Lefèvre syndrome (ORPHA:678, frequent)
- GJB2 (gap junction protein beta 2): KID syndrome (ORPHA:477, very rare)
- GJB6 (gap junction protein beta 6): KID syndrome (ORPHA:477, very rare)
- IKBKG (inhibitor of nuclear factor kappa B kinase regulatory subunit gamma): ectodermal dysplasia and immunodeficiency 1 (OMIM:300291, 1/1)
- LCP2 (lymphocyte cytosolic protein 2): immunodeficiency 81 (OMIM:619374, 1/1)
- PSEN1 (presenilin 1): acne inversa, familial, 3 (OMIM:613737)
- PSENEN (presenilin enhancer, gamma-secretase subunit): acne inversa, familial, 2 (OMIM:613736, 3/3)
- SEC61A1 (SEC61 translocon subunit alpha 1): hyperuricemic nephropathy, familial juvenile type 4 (OMIM:617056, 2/2)
- STAT3 (signal transducer and activator of transcription 3): hyper-IgE recurrent infection syndrome 1, autosomal dominant (OMIM:147060, 58/64)
- UBE2A (ubiquitin conjugating enzyme E2 A): X-linked intellectual disability, Nascimento type (ORPHA:163956, occasional)
